GO term: positive regulation of intestinal lipid absorption
Species: Mus musculus
Database: Gene Ontology annotations
Description: Any process that activates or increases the frequency, rate or extent of intestinal lipid absorption.
Identifier: GO:1904731
Synonyms: up regulation of intestinal lipid absorption; up-regulation of intestinal lipid absorption; upregulation of intestinal lipid absorption
Parent terms: is a positive regulation of intestinal absorption; is a regulation of intestinal lipid absorption
Regulates: positively regulates intestinal lipid absorption
Child terms with annotated genes: positive regulation of intestinal cholesterol absorption (4)
Aspect: biological process
Evidence codes: IMP mutant phenotype

Genes annotated directly (1):
- Prap1 (proline-rich acidic protein 1): involved in, IMP PMID:33168624

Further genes annotated to more specific terms (4):
Cyp8b1, Enpp7, Lpcat3, Soat2
